GO term: L-serine transmembrane transporter activity
Species: Homo sapiens
Database: Gene Ontology annotations
Description: Enables the transfer of L-serine from one side of a membrane to the other. L-serine is the L-enantiomer of 2-amino-3-hydroxypropanoic acid.
Identifier: GO:0015194
Parent terms: is a L-amino acid transmembrane transporter activity
Aspect: molecular function
Evidence codes: IBA biological aspect of ancestor; IDA direct assay; IEA electronic annotation; IMP mutant phenotype; ISS sequence or structural similarity; TAS traceable author statement

Genes annotated directly (7):
- SLC1A5 (solute carrier family 1 member 5): enables, IEA
- SLC38A2 (solute carrier family 38 member 2): enables, ISS; IEA
- SLC7A10 (solute carrier family 7 member 10): enables, TAS PMID:10863037
- SLC1A4 (solute carrier family 1 member 4): enables, IMP (occurs in plasma membrane) PMID:26041762; IDA PMID:8101838; IDA PMID:8340364; IDA PMID:8910405; 2 more
- SLC38A5 (solute carrier family 38 member 5): enables, IMP PMID:11243884; ISS
- SFXN3 (sideroflexin 3): enables, IDA PMID:30442778
- SFXN1 (sideroflexin 1): enables, IDA PMID:30442778; IEA
